Gene list: TG(18:1(11Z)/24:0/20:3n6)
Species: Homo sapiens
Database: Harmonizome dataset HMDB Metabolites of Enzymes
Link: http://www.hmdb.ca/metabolites/HMDB49207
Set type: metabolite
Association: protein-metabolite associations by manual literature curation
Measurement: association by literature curation

Genes (34):
- APOA1 (apolipoprotein A1)
- APOA4 (apolipoprotein A4)
- APOA5 (apolipoprotein A5)
- APOB (apolipoprotein B)
- APOC3 (apolipoprotein C3)
- APOE (apolipoprotein E)
- CD36 (CD36 molecule (CD36 blood group))
- CEL (carboxyl ester lipase)
- CES1 (carboxylesterase 1)
- CETP (cholesteryl ester transfer protein)
- CPT1A (carnitine palmitoyltransferase 1A)
- CPT1B (carnitine palmitoyltransferase 1B)
- CPT2 (carnitine palmitoyltransferase 2)
- DGAT1 (diacylglycerol O-acyltransferase 1)
- DGAT2 (diacylglycerol O-acyltransferase 2)
- LIPA (lipase A, lysosomal acid type)
- LIPC (lipase C, hepatic type)
- LIPE (lipase E, hormone sensitive type)
- LIPF (lipase F, gastric type)
- LIPG (lipase G, endothelial type)
- LPL (lipoprotein lipase)
- MGLL (monoglyceride lipase)
- MOGAT1 (monoacylglycerol O-acyltransferase 1)
- MOGAT2 (monoacylglycerol O-acyltransferase 2)
- MOGAT3 (monoacylglycerol O-acyltransferase 3)
- MTTP (microsomal triglyceride transfer protein)
- P4HB (prolyl 4-hydroxylase subunit beta)
- PLB1 (phospholipase B1)
- PNLIP (pancreatic lipase)
- PNLIPRP1 (pancreatic lipase related protein 1)
- PNLIPRP2 (pancreatic lipase related protein 2 (gene/pseudogene))
- PNPLA3 (patatin like domain 3, 1-acylglycerol-3-phosphate O-acyltransferase)
- PNPLA4 (patatin like domain 4, phospholipase and triacylglycerol lipase)
- SLC27A1 (solute carrier family 27 member 1)
